Organism: Homo sapiens
Source: Rat Genome Database disease ontology annotations
Evidence codes: IAGP association of genotype and phenotype; ISS sequence or structural similarity

Genes annotated directly (1):
- TUBB2B (tubulin beta 2B class IIb): IAGP from ClinVar; IAGP from OMIM; IAGP from ClinVar PMID:18414213; 7 more

Disease: complex cortical dysplasia with other brain malformations 7
A complex cortical dysplasia with other brain malformations that is characterized by abnormalities in coritcal brain development that has material basis in autosomal dominant inheritance of heterozygous mutation in the tubulin beta 2B class IIb (TUBB2B) gene on chromosome 6p25.
Identifier: DOID:0090132
Synonyms: CDCBM7; PMGYSA; polymicrogyria due to TUBB2B mutation; polymicrogyria, symmetric or asymmetric; TUBB2B-RELATED CORTICAL MALFORMATION
Parent terms: is a autosomal dominant disease; is a complex cortical dysplasia with other brain malformations
